# Fludarabine

Organism: Homo sapiens
Source: DSigDB
Evidence: PubChem bioassay activity

Targets (5):
- CRHBP (corticotropin releasing hormone binding protein)
- CRHR2 (corticotropin releasing hormone receptor 2)
- NFE2L2 (NFE2 like bZIP transcription factor 2): Potency 5.8048 uM; Ratio Potency (uM) 13.8537 uM; Potency 16.3601 uM
- SMAD3 (SMAD family member 3): Potency 0.4611 uM; Potency 0.5012 uM
- TDP1 (tyrosyl-DNA phosphodiesterase 1): Potency 0.1636 uM; Potency 0.206 uM; Potency 0.3759 uM; Potency 0.4732 uM
